Organism: Homo sapiens
Source: Harmonizome dataset GO Cellular Component Annotations 2025
Set type: cellular component
Association: gene-cellular component associations from curated gene annotations
Measurement: association by literature curation

Genes (20):
CARHSP1 DDX3X DDX3Y DDX4 EXD1 HELZ HELZ2 HENMT1 MAEL MOV10 MOV10L1 PIWIL1 PIWIL2 PIWIL3 PIWIL4 SNRPG TDRD1 TDRD6 TDRD7 TDRKH

Set: germ plasm
Differentiated cytoplasm associated with a pole of an oocyte, egg or early embryo that will be inherited by the cells that will give rise to the germ line. (Gene Ontology, GO_0060293)
Link: http://amigo.geneontology.org/amigo/term/GO:0060293
